# Lewis blood group biosynthesis

Organism: Homo sapiens
Source: miEAA, miRPathDB Reactome mature

microRNAs (8):
hsa-miR-2115-5p, hsa-miR-3143, hsa-miR-3977, hsa-miR-516a-3p, hsa-miR-516b-3p, hsa-miR-526b-5p, hsa-miR-5696, hsa-miR-7162-5p
